# M16.104 Cell cycle

Organism: Homo sapiens
Source: BloodGen3 blood transcription modules
Method: co-expression across 16 blood transcriptome conditions

Genes (17):
- ACOT2 (acyl-CoA thioesterase 2)
- RGS1 (regulator of G protein signaling 1)
- LOC651621
- CAVIN4 (caveolae associated protein 4)
- ERAP1 (endoplasmic reticulum aminopeptidase 1)
- CDK2 (cyclin dependent kinase 2)
- CERKL (CERK like autophagy regulator)
- TXNDC5 (thioredoxin domain containing 5)
- RASSF5 (Ras association domain family member 5)
- LOC649209
- HS.121655
- EMC9 (ER membrane protein complex subunit 9)
- TMEM273 (transmembrane protein 273)
- LOC650795
- MRE11 (MRE11 double strand break repair nuclease)
- TAPBP (TAP binding protein)
- BACE2 (beta-secretase 2)

Module aggregate: A8
